Organism: Homo sapiens
Source: Harmonizome dataset CCLE Cell Line Gene CNV Profiles
Set type: cell line
Association: gene-cell line associations by copy number variation of gene across cell lines
Measurement: copy number variation by microarray

High copy number (996):
ZNF184, SSB, METTL5, METTL8, DCAF17, GORASP2, GAD1, SP5, LINC01124, MYO3B, POTED, EVX2, HOXD13, LONRF2, CHST10, CREG2, NMS, RFX8, CNOT11, SNORD89, RNF149, MIR5696, PDCL3, TIMM23, MSMB,
NCOA4, CHRNA1, WIPF1, CHN1, SCRN3, LINC01305, SP9, CIRSR, SP3, GPR155, OLA1, RAPGEF4-AS1, RAPGEF4, PDK1, ITGA6, CYBRD1, ZFAND4, CXCL12, UBR3, TLK1, OR13A1, MIR3156-1, ALOX5, TMEM72, MIR3156-3,
NALCN, AFF3, MARCHF8, LNPK, MIR1246, LINC01116, HOXD1, HOXD3, HAGLR, MIR10B, HOXD4, MTX2, HOXD9, HOXD-AS2, HOXD12, HOXD11, HOXD8, HOXD10, ATF2, ATP5MC3, MIR933, LOC100130539, MAPK8, CDCA7, MAP3K20-AS1,
MAP3K20, TXNDC9, C2orf15, LIPT1, MITD1, MRPL30, TSGA10, RASSF4, ZNF22, ZNF22-AS1, DEPP1, HAT1, ZNF488, IFT70A, IFT70B, SLC25A12, DYNC1I2, ANKRD30BP3, DLX2, DLX1, METAP1D, RPL13AP5, RPL31, ARHGAP22, EIF5B,
REV1, ZNF32-AS3, ZNF485, ZNF32-AS2, ZNF32-AS1, ZNF32, ACTR1B, C2orf92, ZAP70, HNRNPA3P1, GDF2, GDF10, HNRNPA3, NFE2L2, RBP3, MAP4K4, UNC50, COA5, MGAT4A, CNGA3, INPP4A, LYG1, LYG2, TBC1D8, CCDC32,
MIR1258, WASHC2C, RSU1P2, AGAP7P, LRRC18, MIR4294, VSTM4, FAM170B-AS1, TMEM273, FAM170B, NPAS2, ZNF239, COX5B, LOC100130691, MIR3128, LINC00840, LINC00619, CWC22, LINC01012, LINC00841, ZNF487, VWA3B, CRACDL, PNP, RNASE10,
RPPH1, PARP2, TTC5, CCNB1IP1, SNORD126, OR11H4, OR11H6, OR11G2, APEX1, PIP4P1, KLHL33, OSGEP, TEP1, TTN, TTN-AS1, CCDC141, FRMPD2, LINC00839, FKBP7, PJVK, PRKRA, RBM45, OSBPL6, AGPS, PDE11A,
CSGALNACT2, WDFY4, FXYD4, HNRNPF, OR4N5, RASGEF1A, MIR5100, BMS1, UBE2E3, OGDHL, C10orf53, ZNF37BP, PLEKHA3, ARID5B, AGAP6, TEX26, ZNF33B, CHAT, C10orf71, DRGX, SLC18A3, PGBD3, RIC3, LMO1, WDR43,
TUB, NLRP10, EIF3F, OR10A6, OR10A3, ERCC6, WASHC2A, ASAH2, ASAH2B, A1CF, SNORD98, TET1, KIFBP, DDX21, DDX50, TMEM72-AS1, OR5P3, OR5E1P, LOC283299, SYT15, GPRIN2, CCAR1, LDHAL6A, SPTY2D1, TSG101,
MISFA, UEVLD, TPH1, LDHC, SLC29A3, MRGPRX3, SAA3P, SAA1, HPS5, LOC494141, MRGPRX4, SAA4, SAA2, SAA2-SAA4, MIR605, KCNC1, MYOD1, SERGEF, DNA2, SLC25A16, CSTF2T, TNNT3, ZNF214, RBMXL2, NLRP14,
RRP8, OR6A2, OR2D2, ILK, ARFIP2, OR10A2, OR10A4, DNHD1, TAF10, OR2AG1, TIMM10B, OR2AG2, MRPL17, GVINP1, TPP1, DCHS1, OR10A5, HPX, SIRT1, HERC4, SMPD1, APBB1, SGMS1, HNRNPH3, PBLD,
ATOH7, RUFY2, GTF2H1, LDHA, SAAL1, KCNQ1DN, KCNQ1OT1, RET, STOX1, SNORA3A, RPL27A, SNORA3B, TRIM66, ASCL3, AKIP1, C11orf16, ABCC8, KCNJ11, NCR3LG1, TMEM9B, NRIP3, KCNQ1, USH1C, OR2D3, MRPL23,
SYT9, H19, MRPL23-AS1, MIR675, CTSD, IFITM10, ZNF215, TNNI2, SYT8, OLFML1, CYB5R2, OVCH2, OR56B4, TRIM3, CD81, TSSC4, TRPM5, SMIM20, SNORA23, IPO7, CNGA4, C11orf42, OR52W1, OR52B2, FHIP1B,
MBL2, LGI2, SEPSECS, SEPSECS-DT, CCDC149, RIC8A, NLRP6, PGGHG, IFITM5, SLIT2-IT1, IFITM2, ADM, IFITM1, IFITM3, MIR4275, MYPN, TBC1D19, STIM2, PKP3, SIGIRR, ANO9, CDKN1C, PI4K2B, OR7E14P, PIK3C2A,
RPS13, DHX15, CAVIN3, STK33, DENND2B, MIR573, PACRGL, NUCB2, PPARGC1A, MIR5691, KRT8P41, SCUBE2, SRGN, FAM99A, LYVE1, MIR4298, LOC100505912, MTRNR2L8, MIR4485, RNF141, VPS26A, SIRT3, LSP1, DNAJB12, CCKAR,
SPOCK2, ANAPC16, OR56A1, RBPJ, C11orf58, AMPD3, SEL1L3, OR56B1, PPFIBP2, C11orf21, ASCL2, TSPAN32, OR52N4, COL13A1, TRIM34, DUSP8, KRTAP5-1, KRTAP5-4, KRTAP5-2, KRTAP5-AS1, DENND5A, LOC644656, ZNF143, OR52D1, PSAP,
VSIR, TRIM5, TRIM22, CARS1, NAP1L4, PHLDA2, SNORA54, SLC67A1, SLC67A1-AS, MRGPRE, MRGPRG, MRGPRG-AS1, UBQLN3, OR52H1, UBQLNL, OR52B6, SOD3, SCT, DRD4, CDHR5, OSBPL5, DNAJC12, B4GALNT4, PSMD13, ANAPC4,
ANXA2P3, PTDSS2, SGPL1, PCBD1, UNC5B-AS1, UNC5B, KCNIP4-IT1, OR52E2, OR52A1, OR52A5, OR52I1, OR52I2, TRIM68, PRF1, OR51G1, OR51G2, ADGRA3, OR51T1, OR52K1, OR52K2, OR52R1, OR51F2, OR51F1, OR51S1, OR51A7,
GBA3, ZCCHC4, ZNF385B, OR52L1, RNH1, FAM99B, KRTAP5-6, SLC34A2, IRAG1-AS1, CTR9, HRAS, RASSF7, MIR210, LMNTD2, MIR210HG, LRRC56, EIF4G2, SNORD97, SUPV3L1, IRF7, MICU1, CCL4L1, CCL4L2, LOC441666, OR51B6,
OR51B2, OR51M1, OR51B4, CHST3, OR56A4, DDIT4, ASCC1, OR51Q1, PLEKHA7, HK1, TACR2, HBE1, HBD, HBBP1, OR51V1, HBB, CCL3L3, CCL3L1, KRTAP5-3, OR51I1, C10orf105, CDH23, WEE1, IRAG1, TMEM41B,
BRSK2, OR5P2, HKDC1, OR7E12P, ZNF195, CSNK2A3, TOLLIP-DT, MUC2, TOLLIP, MUC5B, DEAF1, PIDD1, SLC25A22, SNORA52, CRACR2B, PNPLA2, RPLP2, CEND1, CD151, TSPAN4, POLR2L, MUC6, EPS8L2, TMEM80, LOC171391,
CHID1, GATD1, AP2A2, PRKG1-AS1, DKK1, RPL23AP7, OR51L1, MMP26, OR52J3, DISC2, ZBED5, ZBED5-AS1, MIR4676, MAP10, NTPCR, TBATA, KRTAP5-5, ART5, SIPA1L2, OR52M1, ANKRD36B, OR52E6, OR52N2, LRRTM3, OR56A5,
OR56A3, LOC143666, PHRF1, MIR218-1, OR51I2, CHRNA10, TRIM21, ART1, TALDO1, VCL, C10orf55, PLAU, HBG2, AP3M1, EGLN1, GREM2, TYSND1, AIFM2, PLA2G12B, OIT3, SAR1A, FAM133CP, TSNAX, MACROH2A2, OR51E2,
SPRTN, EXOC8, LINC01553, CCDC6, OR51B5, OR51D1, OR51E1, AP2S1, SNAR-E, C11orf40, NEUROG3, FAM241B, MAP3K21, LOC440028, DNAJC9-AS1, ANXA7, CFAP70, MRPS16, DNAJC9, MSS51, ECD, NUDT13, FAM149B1, P4HA1, MIR3924,
TFAM, UBE2D1, CISD1, MRLN, IPMK, SLC16A9, NUP98, SLC25A51P1, CDK1, HBG1, MIR4427, KCNK1, SNRPD2P2, NODAL, KLRC1, LRRC20, EIF4EBP2, PALD1, LINC00582, MIR4299, PGBD5, PHYHIPL, TMEM26, SBF2-AS1, RHOG,
PGAP2, MCU, SOX6, ARV1, TTC13, FAM89A, MIR1182, FSAF1, LOC149373, GNPAT, BMS1P4, GLUD1P3, OR4K13, NRBF2, PNMA8B, PPP5D1P, CALM3, FKRP, STRN4, SLC1A5, TSPAN15, JMJD1C-AS1, TRPC2, FAM13C, MIR1296,
SWAP70, PTGIR, GNG8, DACT3-AS1, DACT3, MIR1537, PPP3CB, USP54, MIR4687, CALCB, ZNF503-AS2, ZNF503, ZNF503-AS1, VDAC2, COMTD1, POFUT4, SEC24C, CHCHD1, TSSC2, MIR4686, RHOBTB1, RPS7P5, OR52B4, TH, IGF2,
MIR483, INS-IGF2, IGF2-AS, INS, MIR320E, PRKD2, RTKN2, PCNX2, PTH, NPFFR1, PPA1, CAPN9, COPB1, ZBTB18, DESI2, CCDC8, PNMA8A, AGT, SLC35F3, ZSCAN12P1, ZNF165, ZKSCAN8, ZSCAN16, H3C10, H2AC13,
H2BC14, LOC100131289, H2AC14, H2BC13, H4C11, CABCOCO1, H4C12, H2BC15, H2AC15, ERO1B, NID1, GPR137B, ZP4, LOC100130331, MYOZ1, SYNPO2L, AGAP5, TRIM67, LGALS8-AS1, ZSWIM8-AS1, NDST2, ZSWIM8, COG2, PCDH7, GALNT2,
TAF5L, URB2, ABCB10, ADSS2, REEP3, CALCA, CYP2R1, INSC, PSMA1, OR4K17, GGPS1, B3GALNT2, TBCE, GALNT18, EGR2, ADO, GNG4, ANK3, MIR4671, LINC01139, IL1R2, C1orf198, ZWINT, CAMK2G, OR2B6,
H2AC16, H1-5, H3C11, H4C13, HEATR1, LYST, OR4K14, STIM1, MIR3123, OR4L1, ACTA1, NUP133, JMJD1C, SPHAR, RRM1, DUSP13B, DUSP29, KAT6B, CCKBR, SAMD8, STARD7-AS1, PDE3B, BICC1, HNRNPA1P33, LOC100506082,
SPMIP3, BMAL1, BTBD10, ACTN2, CHRM3, RAB4A, GPAT2, RNF187, MTRNR2L5, H3-3A, NPY4R, CATSPERE, OR4K15, RRAS2, FH, MTR, H2BC17, H3C12, OR2B2, H2AC17, CCDC61, PGLYRP1, MIR769, NOVA2, NANOS2,
LGALS8, FAR1, MIR4742, CNIH3, EDARADD, H2AC25, H2BC26, MIR4666A, ASTL, DUSP2, ADRA2B, HIF3A, PPP5C, SBF2, EXO1, TMEM127, STARD7, CIAO1, VIRMA, SYMPK, LOC339529, FBXO28, IGFL4, IGFL3, IGFL2,
DKFZP434J0226, LEFTY2, SDE2, IGFL1, DRC8, LOC442028, TEKT4, MAL, MRPS5, COA6, DUSP5P1, TMEM63A, ACBD3, RHOU, FAHD2CP, COX20, HNRNPU, MIXL1, KIF26B, MIR4753, SPON1, MYPOP, IRF2BP1, FOXA3, TRIM17,
H3-4, TRIM11, MIR3127, WDR26, CNIH4, ANKRD23, ANKRD39, CNNM3, CNNM4, SEMA4C, DKK3, MIR320B2, TARBP1, OR2T5, LINC02897, ZNF669, ZNF670, CHML, OPN3, WNT9A, MIR5008, SNRNP200, IBA57, GJC2, GUK1,
PRSS38, MIR3620, ARF1, C1orf35, MRPL55, WNT3A, LOC100130093, ZNF847P, JMJD4, SNAP47, ZNF678, LBR, SRP9, DEGS1, PYCR2, LEFTY1, ZNF2, ZNF514, FAM95A, ANKRD20A8P, PROM2, WDR64, STUM, LIN9, PSEN2,
PARP1, LINC01354, FAHD2A, ARID4B, FAM178B, KCNIP3, KMO, OR2L5, OR2L1P, OR2AK2, LMAN2L, FER1L5, USP47, NVL, VN1R5, ZNF496, NLRP3, OR2B11, PARVA, OR2C3, GCSAML-AS1, OR2W5, OR2G3, OR2G2, GCSAML,
PRKG1, MICAL2, ADK, ITPRIPL1, NCAPH, MIR3916, OR52E8, COQ8A, LINC01341, LOC255654, CCSAP, TRIM58, OR11L1, OR1C1, OR2W3, OR2L2, OR14A16, OR2L3, CDC42BPA, OR2M5, OR2M3, OR2M2, OR2M4, OR14C36, OR2T12,
OR2M7, OR2T33, OR2M1P, OR2T4, OR13G1, OR6F1, ARID5A, KANSL3, TRIM43B, ZNF695, LINC00842, LINC00958, LINC01132, IRF2BP2, LINC00184, NEURL3, ZNF365, ITPKB, TMEM131, ZNF124, OR2G6, CTSLP2, ZNF670-ZNF695, SCCPDH, TFB2M,
OR2T8, OR2L8, OR2T6, RGS7, TEAD1, RASSF10, OR2T3, OR2T1, FAHD2B, OR52E4, OBSCN, TRIM43, AHCTF1, CNST, ENAH, AKT3, OR2L13, ADAMTS14, MOB2, DNAH14, KLRC3

Low copy number (744):
ARHGAP35, LOC100192426, GPM6A, PLA2G4E, C14orf119, CAMK2D, PLCG2, SIPA1L3, BCAR3, BCL2L11, SEC62, LOC100128164, LRRC34, SAMD7, MYNN, ACTRT3, PRKCI, GPR160, KIR2DS4, CLDN11, PHC3, LRRC31, TERC, SYN2, SOX14,
CLDN18, DBR1, A4GNT, MIR569, SLC2A2, SKIL, EIF5A2, RNF7, LINC00273, GRK7, RASA2, TRIM42, MTG1, PRR23B, FOXL2, FOXL2NB, MRAS, ESYT3, PRR23A, PISRT1, BPESC1, LRRIQ4, MIR570, FAM151A, ATP1B3,
ZXDB, SLC7A14, RPL22L1, SPIN2A, GHSR, PXYLP1, XRN1, ATR, PRR23C, PIK3CB, NME9, ARMC8, CEP70, MRPS22, COPB2, SIGLEC5, RBP1, RBP2, SFTPA1, TMEM212, VCF2, PAGE2, PAGE5, USP51, MIR4536-1,
MAGEH1, PAGE3, ECT2, NCEH1, SPSB4, TNFSF10, SLC9A9-AS1, LOC100507389, SLC25A36, PAQR9, TRPC1, LOC100289361, GK5, CHST2, FAIM, MUC20, NMNAT3, ZXDA, ALAS2, PAGE2B, UBQLN2, FOXR2, SPIN2B, PLS1, PIGZ,
RUVBL1, RAB7A, LOC653712, ACAD9, RPN1, LINC01565, SEC61A1, TPRA1, MCM2, IL20RB, KDM4B, C3orf36, SRPRB, TRO, SNORA11, PFKFB1, MTRNR2L10, KLF8, NUTM2G, RRAGB, MFN1, GNB4, ZNF639, KCNMB3, U2SURP,
ITIH6, GNL3L, MAGED2, PTPRM, NCBP2, NCBP2AS2, GATA2, DNAJB8, DNAJB8-AS1, LOC90246, CFAP92, TRH, TMCC1-DT, ASTE1, PPP1R2, ABTB1, SLITRK3, ACKR4, PODXL2, KBTBD12, NPHP3, UBA5, LINC01014, MAGEF1, MSL2,
ZMAT3, FLJ46066, MCCC1, B3GNT5, LAMP3, SNHG33, ATP11B, MIR551B, GP9, FAAH2, CDV3, BFSP2, TF, RYK, AMOTL2, ANAPC13, MIR4788, KY, CEP63, RAB43, CNBP, ISY1, ISY1-RAB43, APEX2, UQCRBP1,
SPIN3, USP13, MRPL47, NDUFB5, ABCF3, DVL3, HTR3D, ABCC5-AS1, EIF2B5, HTR3E, RAP2B, TNIK, FGD1, TSR2, PLD1, PIK3R4, COL6A4P2, NUP210P1, SLC35G2, NCK1, TXNRD3, SSR3, TIPARP-AS1, TIPARP, PA2G4P4,
LINC00881, CCNL1, DNAJC13, CAMK2N2, EIF4G1, PSMD2, SNORD66, CHRD, THPO, FAM131A, CLCN2, POLR2H, PPP2R3A, EPHB3, KCNMB2, H1-8, RHO, EFCC1, HMCES, COPG1, SLC33A1, DIPK2A, ACTL6A, MIR1224, ALG3,
VWA5B2, ABCC5, PARL, HTR3C, MAP6D1, TMCC1, LOC100507537, SPATA16, EHHADH-AS1, C3orf70, DHX36, LINC02877, MIR5704, ARHGEF26, WNK3, FAM120C, HRG, ARHGEF26-AS1, TTC14, PDCD10, LRRC77P, MIR762, BCL7C, CTF1, FBXL19-AS1,
HSD3B7, STX1B, ORAI3, MIR4519, FBXL19, SETD1A, STX4, PTX3, SNORA7B, MBD4, IFT122, GOLIM4, GPR149, PLCH1, TNK2, COL6A6, SNORA58, OPA1-AS1, OPA1, C3orf22, CHST13, KLF15, ACP3, SI, KCNAB1-AS2,
LINC00880, LEKR1, SLC66A1LP, DCUN1D1, CRYGS, AHSG, TBCCD1, FETUB, LOC253573, H1-10-AS1, H1-10, MIR4789, SLCO2A1, ERICH6, SIAH2, TSC22D2, SERP1, EIF2A, WWTR1-AS1, TM4SF1, TM4SF18, TM4SF4, SOX2, BCHE, AP2M1,
SENP5, KLHL24, MGC2889, PLAAT1, EHHADH, PCOLCE2, TFDP2, RIBC1, MIRLET7F2, HSD17B10, MIR98, HUWE1, SMC1A, LXN, GFM1, ATP13A3, GP5, ATP13A3-DT, HES1, LINC00887, LOC647323, DPPA2P3, CCDC39, MLF1, SERPINI2,
ZBBX, SERPINI1, B3GALNT1, CLUHP3, LSG1, ATP13A5, FAM43A, ARL14, ZNF668, ZNF646, GMPS, SMC4, TRIM59, SCARNA7, MIR15B, MIR16-2, C3orf80, SLC51A, NUDT16, NUDT16L2P, LOC339874, ATP2C1, MRPL3, TFRC, MCF2L2,
IFT80, ADIPOQ, ADIPOQ-AS1, MISO1, PLXNA1, UROC1, CFAP100, ZXDC, HLTF-AS1, HLTF, GYG1, HPS3, CP, NPHP3-AS1, LOC646903, PFN2, ALDH1L1-AS1, MIR548I1, P2RY1, KCNAB1-AS1, SNORA4, MIR1248, SNORA81, SNORA63, SNORD2,
RFC4, EIF4A2, UBXN7, RNF168, SMCO1, NRROS, WDR53, CEP19, PIGX, SHOX2, FBXO45, ECE2, NMRAL2P, IGF2BP2-AS1, TOPBP1, AGTR1, MIR3919, IL12A, CCBE1, ANKUB1, COMMD2, CLRN1, PLXND1, MUC13, MME,
ZBTB38, GPR173, TSPYL2, MIR548AQ, LRRC15, CPN2, WDR49, NMD3, SPTSSB, OTOL1, AHSP, ZNF843, COX6A2, YBX3P1, PYDC1, PRSS53, VKORC1, RPL32P3, KPNA4, PLSCR2, PLSCR4, ZDHHC19, CHCHD6, CPA3, ALDH1L1-AS2,
SLC41A3, LINC00886, PCYT1A, TM4SF19, DYNLT2B, TM4SF19-DYNLT2B, SENP2, PAK2, LINC00578, DNAJB11, TRA2B, VPS8, MGLL, AADACP1, TPTE2P1, WWTR1, SUCNR1, GPR171, PLSCR5, MAGED1, GSPT2, SNX4, OSBPL11, FAM86JP, MIR5092,
HEG1, ALG1L1P, MFSD1, RTP4, RPL39L, ZIC1, ZIC4, SSX7, XAGE5, SPANXN5, XAGE3, KDM5C, RARRES1, RPH3AL, EFCAB12, SST, RTP2, LOC100131635, DNAJC19, SSX8P, ARMC5, ITGAD, TGFB1I1, SLC5A2, LOC100507391,
ITGAX, BCKDK, PYCARD, TRIM72, ZNF629, TMEM207, EEFSEC, LINC00885, MIR5002, RNF13, ALDH1L1, ZFP14, DZIP1L, IGF2BP2, IGSF10, AADACL2, VEPH1, CLRN1-AS1, GPR87, PLOD2, UMPS, ZNF148, RTP1, MASP1, GMNC,
SNAR-I, MIR944, IQSEC2, PEX5L, BCL6, FXR1, TPRG1-AS2, ITGAM, RUSF1, FUS, PRSS8, KAT8, PRSS36, LOC730183, SNORA30, FBRS, SRCAP, LOC100862671, CLDN1, CCDC14, ROPN1, CLDN16, MIR4797, DLG1-AS1, CPB1,
TMEM41A, KNG1, MIR5186, ZNF267, P2RY13, ROPN1B, LPP-AS2, FLJ42393, ITGB5, ZNF764, DCTPP1, SLC12A8, ZNF771, YEATS2, MYLK-AS1, BDH1, KRABD5, RNF40, CFAP119, PHKG2, TP53TG3D, ACAP2, OSTN, PLSCR1, ACAD11,
NPHP3-ACAD11, DLG1, ETV5, P2RY12, P2RY14, SOX2-OT, DGKK, BMP15, NUDT11, ZNF785, ZNF688, ZNF689, SEPHS2, TBC1D10B, MYL11, SEPTIN1, MIR4518, ZNF747, ZNF48, RPL35A, DRC9, LMLN, ANKRD18DP, HSPBAP1, SLC49A4,
CD86, LOC100129550, IQCB1, GOLGB1, LINC01192, FYTTD1, MIR922, TMEM44-AS1, PYDC2, PRR14, P3H2, LOC613037, KLHL6, GDPD3, MAPK3, MUC4, DGKG, KIR3DL1, NUDT10, MBNL1-AS1, CD2BP2, ZNF768, ITGAL, TEX55, MIR198,
LRRC58, ILDR1, PARP14, DTX3L, PARP15, SLC15A2, HGD, NDUFB4, RABL3, STXBP5L, EAF2, CCDC50, PHF8, GPR156, LOC220729, TMEM44, UTS2B, STAG1, MYLK, CORO1A, YPEL3, NR1I2, ALDOA, FIMP1, TLCD3B,
TBX6, PPP4C, RSRC1, CFAP91, COX17, B4GALT4, UPK1B, LRCH3, CD19, MIR4517, NFATC2IP, RABEP2, LAT, SPNS1, SH2B1, ATP2A1, LOC100289092, FAM162A, KPNA1, WDR5B, MIX23, CSTA, CASR, ARGFX, RUBCN,
EPB41L5, XXYLT1, HCLS1, ZG16, PRRT2, C16orf54, MAZ, KIF22, PAGR1, MVP, CDIPTOSP, CDIPT, SEZ6L2, ASPHD1, TMEM219, KCTD13, PDXDC1, POPDC2, PLA1A, MED12L, PDIA5, RAB6B, IGSF11-AS1, ATXN2L, TUFM,
MIR4721, GSK3B, RRN3P2, PARP9, ADCY5, TPRG1, SMG1P5, FNDC3B, HIRIP3, HLA-H, CD80, TIMMDC1, TMEM39A, ADPRH, POGLUT1, NEK11, SCHIP1, QPRT, SPN, DAB1, GAP43, FSTL1, POLQ, MIR3180-4, TMEM14EP,
MB21D2, IL27, CLN3, APOBR, NUPR1, C16orf82, IQCJ, IL21R-AS1, FLJ21408, COBL, TMEM108, SLC7A5P1, TBL1XR1, RRN3, ZNF490, SBK1, AADAC, LOC554206, UGT2B28, EGFEM1P, TMC7, ITPRIPL2, COQ7, SGF29, MPV17L,
SULT1A2, MIR484, DHFR2, GTF2E1, PDILT, CRYM, ABCA15P, ANKS4B, MOSMO, LYRM1, VWA3A, LDAF1, ZP2, ODF4, GDE1, CCP110, VPS35L, CLEC19A, TMC5

Set: JHH6
cell line derived from liver (Cancer Cell Line Encyclopedia)
